Organism: Homo sapiens
Source: Harmonizome dataset HMDB Metabolites of Enzymes
Set type: metabolite
Association: protein-metabolite associations by manual literature curation
Measurement: association by literature curation

Genes (34):
MOGAT3 APOC3 LIPG LIPA DGAT2 MTTP MGLL CES1 PNLIP CD36 CEL PNPLA4 MOGAT1 DGAT1 CPT1B PLB1 APOB PNLIPRP1 APOA5 LIPF SLC27A1 APOA1 P4HB PNLIPRP2 MOGAT2
APOA4 APOE CPT1A CETP LPL CPT2 LIPC LIPE PNPLA3

Gene set: TG(20:2n6/22:5(7Z,10Z,13Z,16Z,19Z)/22:4(7Z,10Z,13Z,16Z))
Link: http://www.hmdb.ca/metabolites/HMDB53619
